Dry hair (HP:0011359)
Homo sapiens, Enrichr library Human Phenotype Ontology

Set type: genes associated with a phenotype
Resource: http://www.human-phenotype-ontology.org/

Genes (9):
ASL, BCS1L, ERCC6, ERCC8, GJA1, KRT17, KRT74, LPAR6, WNT10A
